# axial mesoderm formation

Organism: Homo sapiens
Source: miEAA, miRPathDB GO Biological process mature

microRNAs (2):
hsa-miR-4526, hsa-miR-3660
